purine-rich negative regulatory element binding
Sus scrofa, Gene Ontology annotations

Binding to a 30-bp purine-rich negative regulatory element; the best characterized such element is found in the first intronic region of the rat cardiac alpha-myosin heavy chain gene, and contains two palindromic high-affinity Ets-binding sites (CTTCCCTGGAAG). The presence of this element restricts expression of the gene containing it to cardiac myocytes.

Identifier: GO:0032422
Parent terms: is a transcription cis-regulatory region binding
Aspect: molecular function
Evidence codes: IBA biological aspect of ancestor; IEA electronic annotation

Genes annotated directly (3):
- PURA (purine rich element binding protein A): enables, IEA; IBA
- PURB (purine rich element binding protein B): enables, IEA; IBA
- PURG (purine rich element binding protein G): enables, IEA; IBA
